Gene class: Liver - Neutrophils (cell type enriched in tissue)
Species: Homo sapiens
Database: Human Protein Atlas

Genes (89):
ADM, RAB20, ICAM1, PELI1, RASD1, FFAR2, RETN, NCF2, GTPBP1, VMP1, MT1A, SAMSN1, NABP1, ADGRG3, RIPOR2, FPR1, MT2A, ALOX5, IL15RA, CXCR1, SBNO2, CD177, NLRP12, APOBEC3A, FCGR2A,
MIDN, TLR2, ITPKC, FCAR, ETV6, MMP9, PADI4, S100A8, KLHL25, TNFRSF10C, BMAL2, PIM3, MEFV, NAMPT, MCEMP1, IER5L, MAP1LC3B, IL18R1, MXD1, TNFRSF1B, BAZ1A, SIGLEC5, SOCS3, VNN2, NFE2,
C5AR1, IER3, S100A12, GCA, IL4R, PADI2, RNF24, FGR, SRGN, CLEC4D, HRH2, CLEC4E, ITGAX, ALOX5AP, SELL, R3HDM4, CDKN2D, LILRB3, MMP25, LILRA5, MAP3K8, SIRPB1, MGAM, PROK2, SLC11A1,
S100P, S100A9, RNF175, SLC25A28, FAM89A, PTPN2, RELT, CSF3R, CRP, NNMT, IFNGR1, FPR2, CEACAM4, SOCS1
